# GOCC_PROTEIN_KINASE_COMPLEX

Organism: Mus musculus
Source: MSigDB 2026.2.Mm, GO cellular component

protein kinase complex

Members (156):
Acvr1, Acvr1b, Acvr1c, Acvr2a, Acvr2b, Akap14, Amh, Amhr2, Atg101, Atg13, Bccip, Brd4, C9orf72, Cab39, Ccna1, Ccna2, Ccnb1, Ccnb2, Ccnb3, Ccnc, Ccnd1, Ccnd2, Ccnd3, Ccne1, Ccne2,
Ccnf, Ccng1, Ccng2, Ccnh, Ccni, Ccnj, Ccnjl, Ccnk, Ccnl1, Ccnl2, Ccno, Ccnq, Ccnt1, Ccnt2, Ccny, Cdc7, Cdk1, Cdk10, Cdk11b, Cdk12, Cdk13, Cdk14, Cdk15, Cdk16, Cdk17,
Cdk18, Cdk19, Cdk2, Cdk4, Cdk5, Cdk5r1, Cdk5r2, Cdk6, Cdk7, Cdk8, Cdk9, Cdkn1a, Cdkn2d, Ceacam2, Chuk, Cks1b, Cks2, Cnppd1, Csnk2a1, Csnk2a2, Csnk2b, Dapk1, Dbf4, Erc1, Ercc2,
Ercc3, Gtf2f2, Gtf2h1, Gtf2h2, Gtf2h3, Gtf2h4, Gtf2h5, Igf1r, Ikbkb, Ikbkg, Ins1, Ins2, Insr, Insrr, Irs1, Kras, Las1l, Map3k5, Map3k7, Mapkap1, Med12, Med13, Mlst8, Mnat1, Mtor,
Nek10, Pard3, Pard6a, Pcna, Phka1, Phka2, Phkb, Phkg1, Phkg2, Prkaa1, Prkaa2, Prkab1, Prkab2, Prkaca, Prkacb, Prkag1, Prkag2, Prkag3, Prkar1a, Prkar1b, Prkar2a, Prkar2b, Prkci, Prkdc, Prkx,
Psmc5, Pycard, Raf1, Rb1, Rb1cc1, Rictor, Rptor, Sesn2, Smcr8, Smg1, Smg8, Smg9, Snw1, Stk11, Strada, Stradb, Tab1, Tab2, Tab3, Tbc1d5, Tex24, Tgfb1, Tgfb3, Tgfbr1, Tgfbr2,
Trim40, Ulk1, Uvrag, Xrcc5, Xrcc6, Zbtb7a

Exact source: GO:1902911
